# PAX5 (paired box 5) (part 1 of 7)

Organism: Homo sapiens
Source: GTRD 20.06
Method: at least one ChIP-seq meta-cluster of the factor in the promoter, -1000 to +100 bp from the transcription start site

Bound genes (17826):
5S_rRNA, A1BG, A1BG-AS1, A4GALT, AAAS, AACS, AACSP1, AADACP1, AAGAB, AAK1, AAMDC, AAMP, AANAT, AAR2, AARS1, AARS2, AARSD1, AASDH, AASDHPPT, AASS, AATBC, AATF, ABALON, ABAT, ABCA11P,
ABCA15P, ABCA17P, ABCA2, ABCA3, ABCA4, ABCA5, ABCA6, ABCA7, ABCB10, ABCB4, ABCB6, ABCB7, ABCB8, ABCB9, ABCC1, ABCC10, ABCC11, ABCC12, ABCC4, ABCC5, ABCD3, ABCD4, ABCE1, ABCF1, ABCF2,
ABCF3, ABCG1, ABCG2, ABHD1, ABHD11, ABHD12, ABHD12B, ABHD13, ABHD14A, ABHD14A-ACY1, ABHD14B, ABHD15, ABHD16A, ABHD17A, ABHD17B, ABHD17C, ABHD18, ABHD2, ABHD3, ABHD4, ABHD5, ABHD6, ABHD8, ABI1, ABI2,
ABI3, ABI3BP, ABITRAM, ABL1, ABL2, ABLIM1, ABLIM2, ABLIM3, ABR, ABRACL, ABRAXAS1, ABRAXAS2, ABT1, ABTB1, ABTB2, ABTB3, AC000035.1, AC000041.2, AC000403.1, AC001226.1, AC002091.1, AC002101.1, AC002310.2, AC002310.4, AC002368.1,
AC002401.4, AC002456.1, AC002470.1, AC002480.1, AC002511.1, AC003035.2, AC003092.1, AC003102.1, AC003666.1, AC003991.1, AC004053.1, AC004156.1, AC004223.2, AC004257.1, AC004471.1, AC004528.1, AC004528.2, AC004637.1, AC004706.1, AC004771.3, AC004771.4, AC004803.1, AC004817.1, AC004825.2, AC004832.4,
AC004839.2, AC004854.2, AC004869.2, AC004895.1, AC004908.2, AC004917.1, AC005008.2, AC005041.3, AC005224.1, AC005225.2, AC005229.4, AC005256.1, AC005288.1, AC005307.1, AC005323.1, AC005332.1, AC005332.4, AC005342.1, AC005379.1, AC005381.1, AC005482.1, AC005523.1, AC005537.1, AC005606.2, AC005614.1,
AC005625.1, AC005696.1, AC005757.1, AC005759.1, AC005779.2, AC005785.1, AC005786.2, AC005841.1, AC005899.5, AC005944.1, AC005954.1, AC005972.1, AC005972.3, AC006026.3, AC006058.3, AC006116.9, AC006213.2, AC006238.1, AC006449.6, AC006450.1, AC006460.1, AC006483.2, AC006511.4, AC006581.1, AC006581.2,
AC007014.2, AC007036.3, AC007100.1, AC007106.1, AC007250.1, AC007283.1, AC007314.1, AC007349.1, AC007405.2, AC007405.3, AC007497.1, AC007556.1, AC007563.2, AC007610.2, AC007637.1, AC007639.1, AC007656.2, AC007663.3, AC007686.3, AC007731.3, AC007834.1, AC007879.2, AC007881.2, AC007881.3, AC007923.4,
AC007950.2, AC007991.3, AC008035.1, AC008083.3, AC008115.1, AC008149.1, AC008278.1, AC008280.3, AC008406.3, AC008438.2, AC008443.4, AC008494.3, AC008507.2, AC008522.1, AC008543.5, AC008572.1, AC008608.2, AC008622.2, AC008652.1, AC008659.1, AC008667.3, AC008667.4, AC008686.1, AC008734.2, AC008735.2,
AC008737.1, AC008737.3, AC008738.1, AC008750.4, AC008750.5, AC008763.1, AC008764.6, AC008764.7, AC008875.1, AC008897.2, AC008914.1, AC008966.2, AC008982.2, AC009061.1, AC009065.1, AC009086.2, AC009088.1, AC009118.2, AC009120.2, AC009126.1, AC009127.1, AC009133.2, AC009133.4, AC009163.1, AC009163.7,
AC009309.1, AC009403.2, AC009495.3, AC009509.2, AC009522.1, AC009542.1, AC009560.1, AC009570.1, AC009630.2, AC009720.1, AC009812.1, AC009831.1, AC009961.1, AC010198.1, AC010205.1, AC010271.2, AC010319.3, AC010319.4, AC010319.5, AC010325.2, AC010333.1, AC010333.3, AC010336.1, AC010336.3, AC010422.2,
AC010422.4, AC010451.2, AC010487.3, AC010504.1, AC010542.2, AC010542.4, AC010547.2, AC010634.1, AC010654.1, AC010719.1, AC010735.2, AC010737.1, AC010761.2, AC010761.4, AC010761.5, AC010761.6, AC010907.2, AC010913.1, AC010980.1, AC011005.4, AC011257.1, AC011374.1, AC011445.2, AC011450.1, AC011455.1,
AC011461.1, AC011462.3, AC011466.1, AC011468.5, AC011481.1, AC011498.1, AC011498.3, AC011498.6, AC011731.1, AC011815.1, AC011840.3, AC011933.4, AC012150.1, AC012181.1, AC012181.2, AC012184.1, AC012213.4, AC012306.2, AC012313.7, AC012313.9, AC012355.1, AC012358.3, AC012368.1, AC012485.1, AC012507.3,
AC012615.1, AC013394.1, AC013565.3, AC013726.1, AC013731.1, AC015712.1, AC015712.7, AC015726.2, AC015795.1, AC015802.4, AC015813.1, AC015813.4, AC015819.2, AC015849.2, AC015853.1, AC015853.2, AC015871.4, AC015912.3, AC016027.1, AC016257.1, AC016405.2, AC016526.4, AC016588.1, AC016588.2, AC016700.3,
AC016737.2, AC016738.1, AC016773.1, AC016831.1, AC016876.3, AC017083.1, AC017083.2, AC017100.1, AC017104.1, AC018450.1, AC018541.1, AC018557.1, AC018653.1, AC018730.1, AC018761.2, AC018766.1, AC018926.2, AC019118.2, AC019131.1, AC019209.3, AC019211.1, AC019254.1, AC019254.2, AC020634.2, AC020659.2,
AC020663.2, AC020743.3, AC020765.2, AC020910.5, AC020922.4, AC020978.4, AC021016.3, AC021188.1, AC021491.1, AC021534.1, AC021678.2, AC022007.1, AC022098.2, AC022113.1, AC022146.2, AC022154.1, AC022167.2, AC022182.1, AC022201.2, AC022364.1, AC022447.3, AC022509.3, AC022509.4, AC022726.1, AC022726.2,
AC022733.2, AC022784.3, AC022784.6, AC023347.1, AC023389.1, AC023509.3, AC023790.2, AC023794.5, AC023825.2, AC023906.3, AC024267.3, AC024267.6, AC024610.2, AC025031.4, AC025048.1, AC025154.1, AC025171.4, AC025262.1, AC025287.2, AC025370.1, AC025437.3, AC025437.5, AC025442.1, AC025580.3, AC025766.1,
AC025887.1, AC026191.1, AC026202.2, AC026202.3, AC026358.1, AC026458.2, AC026461.3, AC026471.1, AC026523.1, AC026691.1, AC026726.1, AC026770.1, AC026803.2, AC027031.2, AC027243.2, AC027307.1, AC027601.4, AC027644.3, AC027688.2, AC027801.3, AC034102.3, AC034102.6, AC034187.1, AC034234.1, AC040934.1,
AC044849.1, AC048341.2, AC051619.6, AC051619.7, AC051619.8, AC053503.5, AC064801.1, AC064805.1, AC064807.3, AC064807.4, AC064836.3, AC067750.1, AC067751.1, AC067930.1, AC067930.3, AC067960.1, AC067969.2, AC068025.1, AC068189.1, AC068205.2, AC068234.3, AC068389.2, AC068418.1, AC068473.5, AC068533.3,
AC068580.1, AC068672.1, AC068724.1, AC068831.6, AC068898.1, AC068987.3, AC069148.1, AC069209.1, AC069213.1, AC073046.1, AC073050.1, AC073071.1, AC073263.2, AC073314.1, AC073389.1, AC073508.3, AC073517.1, AC073842.2, AC073896.4, AC073957.1, AC073957.2, AC073964.1, AC074029.3, AC074032.1, AC074044.1,
AC074050.2, AC074135.1, AC074212.1, AC074286.1, AC074327.1, AC076968.1, AC078802.1, AC078846.1, AC078883.2, AC079171.1, AC079174.1, AC079305.1, AC079305.3, AC079313.2, AC079336.1, AC079340.1, AC079447.1, AC079610.1, AC079790.1, AC079834.2, AC080013.5, AC080013.6, AC080038.2, AC080078.1, AC083799.1,
AC083843.2, AC083880.1, AC084018.2, AC084024.3, AC084036.1, AC084082.1, AC084125.3, AC084291.1, AC084365.1, AC084809.1, AC087239.1, AC087280.2, AC087289.2, AC087289.5, AC087292.1, AC087392.5, AC087481.3, AC087521.4, AC087623.2, AC087752.3, AC090115.1, AC090164.2, AC090164.3, AC090340.1, AC090360.1,
AC090506.1, AC090527.3, AC090559.2, AC090587.2, AC090589.2, AC090607.5, AC090617.1, AC090630.1, AC090826.2, AC090844.2, AC090912.1, AC091045.1, AC091132.2, AC091133.3, AC091212.1, AC091271.1, AC091564.2, AC091564.5, AC091614.1, AC091965.1, AC092068.1, AC092068.3, AC092117.1, AC092119.2, AC092119.3,
AC092120.1, AC092140.2, AC092155.1, AC092279.1, AC092295.1, AC092431.1, AC092468.1, AC092620.2, AC092720.1, AC092746.1, AC092747.1, AC092807.3, AC092849.2, AC092868.2, AC092944.1, AC093010.2, AC093074.1, AC093152.1, AC093249.2, AC093503.1, AC093503.2, AC093512.1, AC093677.2, AC093726.1, AC093752.2,
AC093821.1, AC093865.1, AC093904.1, AC093915.1, AC093916.1, AC095059.1, AC096920.1, AC097358.2, AC097372.1, AC097639.1, AC097713.1, AC097724.1, AC098614.1, AC098828.2, AC098850.2, AC098934.4, AC099343.2, AC099508.1, AC099509.2, AC099524.1, AC099541.1, AC099552.3, AC099684.3, AC099786.3, AC099811.5,
AC100778.3, AC100791.2, AC100793.2, AC100803.3, AC100830.2, AC100835.1, AC103563.2, AC103591.3, AC103724.3, AC103809.1, AC103876.1, AC103952.1, AC104123.1, AC104187.1, AC104365.2, AC104365.3, AC104435.2, AC104472.1, AC104564.2, AC104564.3, AC104662.2, AC105105.1, AC105137.2, AC105460.1, AC105935.1,
AC106028.2, AC106739.1, AC107074.1, AC107892.1, AC107905.1, AC107993.1, AC108058.1, AC108136.1, AC108463.2, AC108693.2, AC108868.2, AC110058.1, AC110285.6, AC110769.1, AC110769.2, AC111194.1, AC112219.2, AC112220.2, AC112236.2, AC112693.3, AC112721.2, AC112907.3, AC113189.1, AC113192.3, AC114271.1,
AC114488.3, AC114730.1, AC114803.1, AC114956.1, AC114956.3, AC115618.1, AC116025.2, AC116036.2, AC116351.2, AC116366.1, AC117394.2, AC117473.1, AC117498.1, AC118553.1, AC118754.2, AC118755.2, AC119396.1, AC120024.1, AC120114.2, AC120498.9, AC121338.1, AC121761.2, AC122683.1, AC122688.2, AC122694.1,
AC123595.1, AC123768.2, AC125257.1, AC125494.1, AC125603.1, AC126696.1, AC126763.1, AC126768.1, AC126768.2, AC127002.2, AC127024.2, AC127496.5, AC127521.1, AC128687.2, AC128709.1, AC129492.2, AC129510.2, AC130324.1, AC130343.2, AC131235.3, AC132872.1, AC132872.2, AC133550.3, AC133552.5, AC133919.1,
AC133961.1, AC134043.2, AC134312.6, AC134349.1, AC134682.1, AC134772.1, AC135012.1, AC135048.3, AC135050.3, AC135050.4, AC135050.5, AC135178.4, AC135371.1, AC135782.2, AC135782.3, AC136475.5, AC136475.7, AC137579.1, AC137590.2, AC137630.3, AC137936.1, AC138028.6, AC138057.1, AC138123.1, AC138207.4,
AC138230.1, AC138466.1, AC138811.1, AC139149.1, AC139530.1, AC139887.1, AC140118.1, AC142472.1, AC145207.1, AC145207.2, AC145207.7, AC145285.2, AC145285.3, AC145285.6, AC145423.3, AC211433.2, AC211476.2, AC231533.1, AC233280.1, AC233992.3, AC242426.2, AC242426.3, AC243571.2, AC243585.2, AC243960.1,
AC243960.3, AC244034.2, AC244453.2, AC245014.3, AC245052.1, AC254629.1, AC254633.1, ACAA1, ACAA2, ACACA, ACACB, ACAD10, ACAD11, ACAD8, ACAD9, ACADM, ACADS, ACADSB, ACADVL, ACAP1, ACAP2, ACAP3, ACAT1, ACBD3, ACBD4,
ACBD5, ACBD7, ACCS, ACCSL, ACD, ACE, ACER2, ACER3, ACHE, ACIN1, ACKR2, ACKR3, ACKR4, ACLY, ACO1, ACO2, ACOD1, ACOT11, ACOT12, ACOT13, ACOT2, ACOT7, ACOT8, ACOT9, ACOX1,
ACOX2, ACOX3, ACOXL, ACOXL-AS1, ACP1, ACP2, ACP5, ACP6, ACP7, ACRBP, ACSF2, ACSF3, ACSL1, ACSL3, ACSL4, ACSM3, ACSS1, ACSS2, ACTA2, ACTA2-AS1, ACTB, ACTC1, ACTE1P, ACTG1, ACTL6A,
ACTL6B, ACTL8, ACTMAP, ACTN1, ACTN1-DT, ACTN3, ACTN4, ACTR10, ACTR1A, ACTR1B, ACTR2, ACTR3, ACTR3B, ACTR3C, ACTR5, ACTR6, ACTR8, ACVR1, ACVR1B, ACVR1C, ACVR2A, ACVR2B, ACY1, ACY3, ACYP2,
AD000671.3, ADA2, ADAD2, ADAM10, ADAM11, ADAM15, ADAM17, ADAM18, ADAM19, ADAM22, ADAM23, ADAM28, ADAM29, ADAM33, ADAM8, ADAM9, ADAMTS10, ADAMTS13, ADAMTS15, ADAMTS17, ADAMTS19, ADAMTS6, ADAMTS7P1, ADAMTS7P4, ADAMTS9,
ADAMTSL2, ADAMTSL4, ADAMTSL5, ADAP1, ADAP2, ADAR, ADARB1, ADARB2, ADAT1, ADAT2, ADAT3, ADCK1, ADCK2, ADCK5, ADCY3, ADCY4, ADCY5, ADCY7, ADCY9, ADD1, ADD2, ADD3, ADD3-AS1, ADGRA2, ADGRA3,
ADGRB2, ADGRB3, ADGRD1, ADGRE2, ADGRE3, ADGRE5, ADGRF3, ADGRG1, ADGRG5, ADGRG6, ADGRG7, ADGRL1, ADGRL1-AS1, ADGRL4, ADGRV1, ADH5, ADHFE1, ADI1P3, ADIPOR1, ADIPOR2, ADISSP, ADK, ADNP, ADO, ADORA2A,
ADORA2A-AS1, ADORA2B, ADORA3, ADPGK, ADPGK-AS1, ADPRH, ADPRHL1, ADPRM, ADPRS, ADRA1B, ADRA2A, ADRA2B, ADRB1, ADRM1, ADSL, ADSS1, ADSS2, AEBP1, AEBP2, AEN, AF001548.1, AF038458.2, AF111167.1, AF111169.2, AF127936.1,
AF129075.2, AF129408.1, AF213884.3, AF230666.1, AF233439.2, AFDN, AFF1, AFF2, AFF3, AFF4, AFF4-DT, AFG1L, AFG2A, AFG2B, AFG3L2, AFMID, AFP, AFTPH, AGA, AGAP3, AGBL2, AGBL3, AGBL5, AGBL5-AS1, AGFG1,
AGFG2, AGGF1, AGK, AGK-DT, AGL, AGO1, AGO2, AGO3, AGPAT1, AGPAT2, AGPAT3, AGPAT4, AGPAT4-IT1, AGPAT5, AGPS, AGPS-DT, AGRN, AGRP, AGTPBP1, AHCTF1, AHCY, AHCYL1, AHCYL2, AHDC1, AHI1,
AHI1-DT, AHR, AHRR, AHSA1, AHSA2P, AIDA, AIFM1, AIFM2, AIG1, AIM2, AIMP1, AIMP2, AIP, AIPL1, AIRIM, AJ009632.2, AJUBA, AK2, AK3, AK3P4, AK4, AK5, AK6, AK7, AK9,
AKAP1, AKAP1-DT, AKAP10, AKAP11, AKAP12, AKAP13, AKAP17A, AKAP19, AKAP2, AKAP3, AKAP5, AKAP7, AKAP8, AKAP8L, AKAP9, AKIP1, AKIRIN1, AKNA, AKR1A1, AKR1B1, AKR1B15, AKR1D1, AKR7A2, AKT1S1, AKT2,
AKT3, AKTIP, AL008635.1, AL008638.4, AL008718.2, AL008721.2, AL009181.1, AL020996.1, AL021578.1, AL021878.2, AL022157.1, AL022313.2, AL022323.5, AL022328.3, AL023803.3, AL023806.1, AL023881.1, AL031123.2, AL031186.1, AL031280.1, AL031432.3, AL031600.3, AL031665.2, AL031666.3, AL031710.2,
AL031963.1, AL033528.2, AL034428.1, AL034548.1, AL035250.2, AL035420.3, AL035427.1, AL035701.1, AL049597.2, AL049780.2, AL049796.1, AL049833.2, AL049840.5, AL050403.2, AL078612.1, AL080276.2, AL096677.2, AL109811.4, AL109923.1, AL109945.1, AL117378.1, AL117379.1, AL118522.1, AL118558.3, AL121583.1,
AL121672.1, AL121829.2, AL121845.4, AL121890.3, AL121890.5, AL121904.1, AL121906.1, AL121944.1, AL121985.1, AL122017.1, AL132642.1, AL132801.1, AL132857.1, AL133396.2, AL133551.1, AL135818.1, AL135905.1, AL135936.1, AL135960.1, AL136131.3, AL136172.1, AL136181.1, AL136301.1, AL136309.4, AL136368.1,
AL136982.7, AL137009.1, AL137026.1, AL137060.3, AL137779.1, AL137798.1, AL137802.2, AL137856.1, AL138762.1, AL138831.1, AL138831.2, AL138885.2, AL138966.2, AL139035.1, AL139099.1, AL139099.4, AL139246.5, AL139286.2, AL139288.1, AL139384.2, AL139412.1, AL139424.1, AL139807.1, AL157813.1, AL157888.1,
AL157904.1, AL157937.1, AL158071.4, AL158152.2, AL158207.2, AL158211.2, AL158817.1, AL158832.1, AL158835.2, AL160004.1, AL160286.2, AL160286.3, AL160291.1, AL160313.1, AL160408.3, AL161669.1, AL161729.1, AL161729.2, AL161756.1, AL161772.1, AL161785.3, AL161937.1, AL162253.1, AL162258.2, AL162311.3,
AL162412.1, AL162424.1, AL162497.1, AL162595.2, AL162713.1, AL163953.1, AL353622.2, AL353708.1, AL353708.3, AL353732.1, AL353771.1, AL353801.3, AL354707.1, AL354892.1, AL354919.2, AL355001.2, AL355076.2, AL355472.2, AL355483.1, AL355490.2, AL356441.1, AL356488.2, AL356859.1, AL357033.3, AL357054.4,
AL357078.2, AL357127.1, AL357314.1, AL357552.2, AL357558.1, AL358115.1, AL358472.4, AL358473.1, AL358613.2, AL358790.1, AL358933.1, AL359182.1, AL359232.1, AL359238.1, AL359397.1, AL359649.1, AL359710.1, AL359711.2, AL359878.1, AL360012.1, AL360182.2, AL360268.1, AL360270.3, AL365295.1, AL365330.1,
AL365434.1, AL365436.2, AL390760.1, AL390816.1, AL390816.2, AL390862.1, AL391069.3, AL391262.1, AL391863.2, AL392046.1, AL392172.1, AL442128.2, AL445228.1, AL445248.1, AL445471.2, AL445645.1, AL445685.1, AL445933.2, AL449423.1, AL450267.1, AL451007.2, AL451085.1, AL500522.1, AL512288.1, AL512380.2,
AL512408.1, AL512506.1, AL512598.1, AL512604.3, AL512625.2, AL512770.1, AL513211.1, AL513314.1, AL513320.1, AL513324.1, AL583722.2, AL589843.1, AL590714.1, AL590787.1, AL591719.2, AL591742.2, AL591845.1, AL591848.3, AL592166.1, AL592295.4, AL596087.3, AL596094.1, AL627171.1, AL645608.1, AL645608.7,
AL645608.8, AL645924.1, AL645939.4, AL645941.1, AL645941.3, AL662844.4, AL663074.1, AL672277.1, AL731577.2, AL732292.2, AL732314.6, AL807752.3, AL844908.1, AL844908.2, AL928654.2, ALAD, ALAS1, ALCAM, ALDH16A1, ALDH18A1, ALDH1A2, ALDH1A3-AS1, ALDH1B1, ALDH1L1, ALDH1L2,
ALDH2, ALDH3A1, ALDH3A2, ALDH3B1, ALDH3B2, ALDH4A1, ALDH5A1, ALDH6A1, ALDH7A1, ALDH9A1, ALDOA, ALDOC, ALG1, ALG10, ALG10B, ALG11, ALG13, ALG14, ALG1L10P, ALG1L2, ALG1L9P, ALG2, ALG3, ALG5, ALG6,
ALG8, ALG9, ALKAL1, ALKBH1, ALKBH2, ALKBH3, ALKBH4, ALKBH5, ALKBH6, ALKBH7, ALKBH8, ALLC, ALMS1, ALOX12B, ALOX5, ALOX5AP, ALOXE3, ALPG, ALPK1, ALS2, ALS2CL, ALX3, ALYREF, AMACR, AMBRA1,
AMD1, AMDHD1, AMDHD2, AMER1, AMER3, AMFR, AMIGO1, AMMECR1, AMMECR1L, AMN, AMN1, AMN1-AS1, AMOTL1, AMPD2, AMPD3, AMPH, AMZ2, AMZ2P1, ANAPC1, ANAPC10, ANAPC11, ANAPC13, ANAPC16, ANAPC2, ANAPC4,
ANAPC5, ANAPC7, ANG, ANGEL1, ANGEL2, ANGPT2, ANGPTL2, ANGPTL4, ANGPTL6, ANK1, ANK2, ANK3, ANKAR, ANKDD1A, ANKEF1, ANKFY1, ANKH, ANKHD1, ANKHD1-DT, ANKHD1-EIF4EBP3, ANKIB1, ANKLE1, ANKLE2, ANKMY1, ANKMY2,
ANKRA2, ANKRD10, ANKRD11, ANKRD12, ANKRD13A, ANKRD13B, ANKRD13C, ANKRD13C-DT, ANKRD13D, ANKRD16, ANKRD17, ANKRD17-DT, ANKRD19P, ANKRD20A3P, ANKRD20A5P, ANKRD23, ANKRD24, ANKRD26, ANKRD26P3, ANKRD27, ANKRD28, ANKRD29, ANKRD30B, ANKRD30BL, ANKRD31,
ANKRD33B, ANKRD36, ANKRD36BP2, ANKRD37, ANKRD39, ANKRD40, ANKRD42, ANKRD42-DT, ANKRD44, ANKRD46, ANKRD49, ANKRD50, ANKRD52, ANKRD53, ANKRD54, ANKRD55-AS1, ANKRD6, ANKRD62, ANKRD63, ANKRD7, ANKS1A, ANKS3, ANKS6, ANKZF1, ANLN,
ANO10, ANO2, ANO6, ANO7, ANO8, ANO9, ANP32A, ANP32B, ANP32E, ANPEP, ANTKMT, ANTXR2, ANXA11, ANXA2, ANXA2R, ANXA2R-AS1, ANXA3, ANXA4, ANXA5, ANXA6, ANXA7, AOPEP, AP000146.1, AP000345.2, AP000347.2,
AP000350.5, AP000355.1, AP000692.2, AP000755.1, AP000757.2, AP000769.2, AP000777.1, AP000781.1, AP000786.1, AP000842.1, AP000892.1, AP000893.2, AP000894.4, AP000911.1, AP000936.1, AP001046.1, AP001062.2, AP001107.2, AP001107.3, AP001107.5, AP001160.2, AP001160.3, AP001178.1, AP001180.2, AP001189.4,
AP001189.5, AP001208.1, AP001267.1, AP001267.2, AP001269.4, AP001372.1, AP001412.1, AP001432.1, AP001437.1, AP001439.1, AP001453.1, AP001469.3, AP001496.1, AP001619.1, AP001625.2, AP001628.1, AP001790.1, AP001922.2, AP001972.2, AP001972.4, AP002340.1, AP002358.1, AP002433.1, AP002478.2, AP002856.3,
AP002993.1, AP003031.1, AP003068.1, AP003068.3, AP003071.1, AP003119.1, AP003119.3, AP003354.2, AP003419.3, AP003472.2, AP003550.1, AP004609.1, AP004609.3, AP005131.2, AP005264.4, AP005329.3, AP005432.1, AP005482.2, AP005899.1, AP006287.2, AP006621.1, AP006621.4, AP1AR, AP1B1, AP1G1,
AP1G2, AP1M1, AP1S1, AP1S2, AP1S3, AP2A1, AP2A2, AP2B1, AP2M1, AP2S1, AP3B1, AP3B2, AP3D1, AP3M1, AP3M2, AP3S1, AP3S1P1, AP3S2, AP4B1, AP4E1, AP4M1, AP4S1, AP5B1, AP5M1, AP5S1,
AP5Z1, APAF1, APBA1, APBA3, APBB1, APBB1IP, APBB2, APBB3, APC, APC2, APCDD1, APEH, APELA, APEX1, APEX2, APH1A, APH1B, API5, APIP, APLF, APLN, APLP1, APLP2, APMAP, APOBEC3B,
APOBEC3C, APOBEC3D, APOBEC3G, APOBEC3H, APOBR, APOL1, APOL2, APOL3, APOL6, APOLD1, APOM, APOO, APOOL, APP, APP-DT, APPBP2, APPL1, APPL2, APRT, APTR, APTX, AQP4-AS1, AQP5, AQP6, AQP7,
AQR, ARAF, ARAP1, ARAP2, ARAP2-AS1, ARB2A, ARCN1, AREG, AREL1, ARF1, ARF3, ARF4, ARF5, ARF6, ARFGAP1, ARFGAP2, ARFGAP3, ARFGEF1, ARFGEF1-DT, ARFGEF2, ARFIP1, ARFIP2, ARFRP1, ARG2, ARGLU1,
ARHGAP1, ARHGAP11A, ARHGAP11B-DT, ARHGAP12, ARHGAP15, ARHGAP17, ARHGAP18, ARHGAP20, ARHGAP21, ARHGAP22, ARHGAP23, ARHGAP24, ARHGAP25, ARHGAP26, ARHGAP27, ARHGAP29, ARHGAP29-AS1, ARHGAP30, ARHGAP31, ARHGAP31-AS1, ARHGAP32, ARHGAP33, ARHGAP4, ARHGAP40, ARHGAP42,
ARHGAP42-AS1, ARHGAP44, ARHGAP45, ARHGAP5, ARHGAP6, ARHGAP9, ARHGDIA, ARHGDIB, ARHGEF1, ARHGEF11, ARHGEF12, ARHGEF17, ARHGEF18, ARHGEF19, ARHGEF2, ARHGEF2-AS2, ARHGEF25, ARHGEF3, ARHGEF33, ARHGEF37, ARHGEF39, ARHGEF6, ARHGEF7, ARHGEF9, ARID1A,
ARID1B, ARID2, ARID3A, ARID3B, ARID4A, ARID4B, ARID5A, ARID5B, ARIH1, ARIH2, ARIH2OS, ARK2C, ARK2N, ARL1, ARL10, ARL11, ARL14EP, ARL14EPL, ARL15, ARL16, ARL2, ARL2-SNX15, ARL2BP, ARL2BPP10, ARL3,
ARL4A, ARL4D, ARL5A, ARL5B, ARL5C, ARL6, ARL6IP1, ARL6IP4, ARL6IP5, ARL6IP6, ARL8B, ARLN, ARLNC1, ARMC1, ARMC10, ARMC2, ARMC5, ARMC6, ARMC7, ARMC8, ARMC9, ARMCX3, ARMCX6, ARMH1, ARMH3,
ARMH4, ARNT, ARPC1A, ARPC1B, ARPC2, ARPC3, ARPC4, ARPC4-TTLL3, ARPC5, ARPC5L, ARPP19, ARPP21, ARRB1, ARRB2, ARRDC1, ARRDC1-AS1, ARRDC2, ARRDC3, ARRDC3-AS1, ARRDC4, ARSA, ARSB, ARSD, ARSG, ARSK,
ARTN, ARV1, ARVCF, ASAH1, ASAH2, ASAH2B, ASAP1, ASAP2, ASAP3, ASB1, ASB10, ASB13, ASB15-AS1, ASB16-AS1, ASB18, ASB2, ASB6, ASB7, ASB8, ASB9, ASCC1, ASCC2, ASCC3, ASCL2, ASF1A,
ASF1B, ASGR1, ASH1L, ASH2L, ASIC1, ASIC3, ASL, ASNS, ASNSD1, ASPH, ASPHD1, ASPHD2, ASPM, ASPNAT, ASPSCR1, ASRGL1, ASS1, ASTE1, ASTL, ASTN2, ASXL1, ASXL2, ASXL3, ATAD2, ATAD2B,
ATAD3A, ATAD3B, ATAD5, ATAT1, ATE1, ATF1, ATF2, ATF3, ATF4, ATF5, ATF6, ATF6-DT, ATF7, ATF7-NPFF, ATF7IP, ATF7IP2, ATG10, ATG101, ATG12, ATG13, ATG14, ATG16L1, ATG16L2, ATG2A, ATG3,
ATG4A, ATG4B, ATG4C, ATG4D, ATG5, ATG7, ATG9A, ATIC, ATL1, ATL2, ATL3, ATM, ATMIN, ATN1, ATOSA, ATOSB, ATOX1, ATP10D, ATP11A, ATP11C, ATP12A, ATP13A1, ATP13A2, ATP13A3, ATP13A4,
ATP1A1, ATP1A1-AS1, ATP1A3, ATP1B1, ATP1B3, ATP23, ATP2A1, ATP2A1-AS1, ATP2A2, ATP2A3, ATP2B1, ATP2B1-AS1, ATP2B2, ATP2B4, ATP2C1, ATP5F1A, ATP5F1B, ATP5F1C, ATP5F1D, ATP5F1E, ATP5IF1, ATP5MC1, ATP5MC2, ATP5MC3, ATP5ME,
ATP5MF, ATP5MF-PTCD1, ATP5MFP1, ATP5MG, ATP5MJ, ATP5MK, ATP5PB, ATP5PD, ATP5PDP1, ATP5PF, ATP5PO, ATP6AP1, ATP6AP1-DT, ATP6AP2, ATP6V0A1, ATP6V0A2, ATP6V0B, ATP6V0C, ATP6V0D1, ATP6V0D1-DT, ATP6V0E1, ATP6V0E1P4, ATP6V0E2, ATP6V0E2-AS1, ATP6V1B2,
ATP6V1C1, ATP6V1D, ATP6V1E1, ATP6V1E2, ATP6V1F, ATP6V1FP2, ATP6V1G1, ATP6V1G1P5, ATP6V1G2, ATP6V1G2-DDX39B, ATP6V1H, ATP7A, ATP7B, ATP8A1, ATP8B1-AS1, ATP8B2, ATP8B3, ATP8B4, ATP8B4-AS1, ATP9B, ATPAF1, ATPAF2, ATPSCKMT, ATR, ATRAID,
ATRN, ATRNL1, ATRX, ATXN1, ATXN10, ATXN1L, ATXN2, ATXN2-AS, ATXN2L, ATXN3, ATXN7, ATXN7L1, ATXN7L2, ATXN7L3, ATXN7L3-AS1, ATXN7L3B, AUH, AUNIP, AUP1, AURKA, AURKAIP1, AURKB, AUTS2, AVEN, AVIL,
AVL9, AVPI1, AVPR1B, AVPR1B-DT, AXDND1, AXIN1, AXIN2, AZI2, AZIN1, AZIN2, B2M, B3GALNT2, B3GALT4, B3GALT6, B3GALT9, B3GAT2, B3GAT3, B3GLCT, B3GNT2, B3GNT4, B3GNT5, B3GNT7, B3GNT8, B4GALNT1, B4GALNT3,
B4GALT1, B4GALT2, B4GALT3, B4GALT4, B4GALT5, B4GALT6, B4GALT7, B4GAT1, B4GAT1-DT, B9D1, BAALC, BABAM1, BABAM2, BACC1, BACE2, BACH1-IT1, BACH2, BAD, BAG1, BAG2, BAG3, BAG4, BAG5, BAG6, BAHCC1,
BAHD1, BAIAP2, BAIAP2-DT, BAIAP2L1, BAIAP3, BAK1, BAMBI, BANF1, BANK1, BANP, BAP1, BARD1, BARHL1, BASP1, BASP1-AS1, BATF, BATF2, BATF3, BAX, BAZ1A-AS1, BAZ1B, BAZ2A, BAZ2B, BBC3, BBIP1,
BBLN, BBOF1, BBS1, BBS10, BBS12, BBS2, BBS4, BBS5, BBS7-DT, BBS9, BBX, BCAM, BCAN-AS2, BCAP29, BCAR1, BCAR3, BCAS2, BCAS3, BCAS4, BCAT1, BCAT2, BCCIP, BCDIN3D, BCDIN3D-AS1, BCKDHA,
BCKDHB, BCKDK, BCL10, BCL11A, BCL11B, BCL2, BCL2A1, BCL2L1, BCL2L1-AS1, BCL2L10, BCL2L11, BCL2L12, BCL2L13, BCL2L2, BCL2L2-PABPN1, BCL3, BCL6, BCL6B, BCL7A, BCL7B, BCL7C, BCL9, BCL9L, BCLAF1, BCOR,
BCORL1, BCR, BCRP2, BCRP3, BCRP8, BCS1L, BDH1, BDH2, BDKRB2, BDNF, BDNF-AS, BDP1, BECN1, BEND3, BEND5, BEND6, BEST3, BET1, BET1L, BFAR, BFSP1, BFSP2, BGLAP, BHLHE22, BHLHE22-AS1,
BHLHE40, BHLHE40-AS1, BHLHE41, BICD1, BICD2, BICDL1, BICDL2, BICRA, BICRA-AS2, BICRAL, BID, BIN1, BIN2, BIN2P2, BIN3, BIRC2, BIRC3, BIRC5, BIRC6, BIRC7, BISPR, BIVM, BKGD, BLCAP, BLK,
BLM, BLMH, BLNK, BLOC1S1, BLOC1S2, BLOC1S3, BLOC1S4, BLOC1S5, BLOC1S5-TXNDC5, BLOC1S6, BLTP1, BLTP2, BLTP3A, BLTP3B, BLTP3B-DT, BLVRA, BLVRB, BLZF1, BMAL1, BMAL2, BMF, BMI1, BMP1, BMP2K, BMP2K-DT,
BMP4, BMP7, BMP8A, BMP8B, BMPR1A, BMPR1B, BMPR2, BMS1, BMS1P4, BMS1P4-AGAP5, BNIP1, BNIP2, BNIP3, BNIP3L, BNIP3P11, BNIP3P39, BNIPL, BOD1, BOD1L1, BOLA1, BOLA2P2, BOLA3, BOLA3-DT, BOLL, BOP1,
BORA, BORCS5, BORCS7, BORCS8, BPGM, BPHL, BPNT1, BPNT2, BPTF, BRAF, BRAP, BRAT1, BRCA2, BRCC3, BRD1, BRD10, BRD2, BRD3, BRD3OS, BRD4, BRD7, BRD9, BRD9P1, BRF1, BRF2,
BRI3, BRI3BP, BRINP2, BRIP1, BRIX1, BRK1, BRME1, BRMS1, BRMS1L, BROX, BRPF1, BRPF3, BRSK1, BRSK2, BRWD1, BRWD3, BSCL2, BSDC1, BSG, BSN, BSN-DT, BST2, BTAF1, BTBD1, BTBD10,
BTBD19, BTBD2, BTBD3, BTBD6, BTBD7, BTBD9, BTD, BTF3, BTF3L4, BTG1, BTG2, BTG2-DT, BTG3, BTG3-AS1, BTK, BTLA, BTNL12P, BTNL8, BTNL9, BTRC, BUB1, BUB1B, BUB3, BUD13, BUD13-DT,
BUD23, BUD31, BX284668.6, BX323046.1, BX890604.1, BYSL, BZW1, BZW1-AS1, BZW2, C10orf143, C10orf88, C10orf88B, C10orf95-AS1, C11orf24, C11orf42, C11orf52, C11orf58, C11orf65, C11orf68, C11orf71, C11orf91, C11orf97, C11orf98, C11orf98P3, C12orf42,
C12orf43, C12orf57, C12orf60, C12orf74, C12orf75, C12orf75-AS1, C12orf76, C13orf42, C14orf119, C14orf93, C15orf40, C15orf61, C15orf62, C16orf46, C16orf54, C16orf86, C16orf90, C16orf95, C16orf95-DT, C16orf96, C17orf100, C17orf107, C17orf113, C17orf114, C17orf58,
C17orf67, C17orf75, C18orf32, C18orf54, C19orf12, C19orf25, C19orf38, C19orf44, C19orf47, C19orf48P, C19orf53, C19orf73, C1D, C1GALT1C1, C1orf105, C1orf122, C1orf141, C1orf159, C1orf167, C1orf174, C1orf21, C1orf21-DT, C1orf216, C1orf220, C1orf35,
C1orf50, C1orf52, C1orf53, C1orf56, C1orf74, C1QBP, C1QL1, C1QL3, C1QL4, C1QTNF1, C1QTNF1-AS1, C1QTNF5, C1QTNF6, C1RL, C1RL-AS1, C2, C20orf203, C20orf204, C20orf96, C21orf58, C21orf91, C22orf23, C22orf39, C22orf46P, C2CD2,
C2CD2L, C2CD3, C2CD4A, C2CD4C, C2CD5, C2orf15, C2orf42, C2orf68, C2orf69, C2orf76, C2orf92, C3, C3orf18, C3orf38, C3orf62, C3orf80, C3orf86P, C4BPB, C4orf33, C4orf36, C4orf46, C4orf54, C5AR1, C5orf15, C5orf22,
C5orf24, C5orf34, C5orf52, C5orf63, C6orf120, C6orf136, C6orf163, C6orf47, C6orf52, C6orf62, C6orf89, C7orf25, C7orf57, C8G, C8orf33, C8orf44, C8orf58, C8orf74, C8orf76, C8orf82, C8orf88, C9, C9orf163, C9orf40, C9orf43,
C9orf72, C9orf78, C9orf85, CA1, CA11, CA12, CA13, CA2, CA5B, CA5BP1, CA9, CAAP1, CAB39, CAB39L, CABIN1, CABLES1, CABLES2, CABP1, CABP1-DT, CABYRP1, CACFD1, CACHD1, CACNA1A, CACNA1D, CACNA1E,
CACNA1G, CACNA1G-AS1, CACNA1H, CACNA2D2, CACNA2D3, CACNA2D4, CACNB1, CACNB3, CACNB4, CACNG5, CACTIN, CACUL1, CACYBP, CAD, CADM1, CADM4, CADPS2, CAGE1, CALB2, CALCA, CALCB, CALCOCO1, CALCOCO2, CALCRL, CALD1,
CALHM6, CALM1, CALM2, CALM3, CALML4, CALR, CALR3, CALY, CAMK1, CAMK1D, CAMK1G, CAMK2D, CAMK2G, CAMK2N1, CAMK4, CAMKK1, CAMKK2, CAMKMT, CAMKV, CAMLG, CAMP, CAMSAP1, CAMSAP2, CAMSAP3, CAMTA1,
CAMTA1-AS3, CAMTA2, CAND1, CANT1, CANX, CAP1, CAPG, CAPN1, CAPN1-AS1, CAPN10, CAPN10-DT, CAPN11, CAPN12, CAPN14, CAPN15, CAPN2, CAPN3, CAPN5, CAPN7, CAPN8, CAPNS1, CAPRIN1, CAPRIN2, CAPS2, CAPZA1,
CAPZA2, CAPZB, CARD10, CARD11, CARD19, CARD8, CARD8-AS1, CARF, CARHSP1, CARHSP1-DT, CARM1, CARMIL1, CARMIL2, CARMIL3, CARNMT1, CARS1, CARS2, CASC11, CASC2, CASC3, CASD1, CASK, CASKIN2, CASP2, CASP3,
CASP6, CASP7, CASP8, CASP8AP2, CASP9, CAST, CASTOR1, CASTOR2, CASTOR3P, CASZ1, CAT, CATIP-AS1, CATSPER2P1, CATSPERD, CATSPERE, CATSPERG, CATSPERQ, CAV1, CAVIN3, CBARP, CBFA2T2, CBFA2T3, CBFB, CBL, CBLL1,
CBLL1-AS1, CBLN1, CBLN2, CBLN3, CBR1, CBR3-AS1, CBR4, CBX1, CBX2, CBX3, CBX3P10, CBX3P2, CBX4, CBX5, CBX6, CBX7, CBX8, CBY1, CBY2, CC2D1A, CC2D1B, CC2D2A, CC2D2B, CCAR1, CCAR2,
CCDC102A, CCDC102B, CCDC106, CCDC107, CCDC110, CCDC112, CCDC117, CCDC12, CCDC121, CCDC122, CCDC124, CCDC125, CCDC126, CCDC127, CCDC13, CCDC134, CCDC136, CCDC137, CCDC138, CCDC14, CCDC142, CCDC144A, CCDC144CP, CCDC146, CCDC148,
CCDC149, CCDC15, CCDC150, CCDC154, CCDC157, CCDC158, CCDC159, CCDC162P, CCDC163, CCDC169, CCDC169-SOHLH2, CCDC170, CCDC171, CCDC174, CCDC175, CCDC177, CCDC18, CCDC180, CCDC181, CCDC183, CCDC184, CCDC186, CCDC191, CCDC192, CCDC194,
CCDC196, CCDC22, CCDC24, CCDC25, CCDC28A, CCDC28A-AS1, CCDC28B, CCDC3, CCDC30, CCDC32, CCDC33, CCDC34, CCDC38, CCDC39-AS1, CCDC40, CCDC42, CCDC43, CCDC47, CCDC51, CCDC57, CCDC59, CCDC6, CCDC62, CCDC66, CCDC69,
CCDC7, CCDC71, CCDC71L, CCDC77, CCDC78, CCDC80, CCDC83, CCDC85A, CCDC85B, CCDC85C, CCDC86, CCDC88A, CCDC88B, CCDC88C, CCDC88C-DT, CCDC9, CCDC90B, CCDC91, CCDC92, CCDC92B, CCDC93, CCDC97, CCER1, CCER2, CCHCR1,
CCKBR, CCL15, CCL17, CCL22, CCL25, CCL26, CCL27, CCL28, CCL3, CCL3-AS1, CCL3L3, CCL4, CCL4L2, CCL5, CCM2, CCN1, CCNA2, CCNB1, CCNB2, CCNB3, CCNC, CCND1, CCND2, CCND3, CCNDBP1,
CCNE1, CCNE2, CCNF, CCNG1, CCNG1P1, CCNG2, CCNH, CCNI, CCNI2, CCNJ, CCNJL, CCNK, CCNL1, CCNL2, CCNO, CCNO-DT, CCNP, CCNQ, CCNT1, CCNT2, CCNY, CCNYL1, CCP110, CCPG1, CCR1,
CCR5, CCR5AS, CCR6, CCR7, CCRL2, CCSAP, CCSER1, CCSER2, CCT2, CCT3, CCT4, CCT5, CCT6A, CCT6B, CCT6P1, CCT6P3, CCT7, CCT8, CCZ1P1, CD101, CD101-AS1, CD109, CD109-AS1, CD151, CD163L1,
CD164, CD164L2, CD180, CD19, CD200, CD200R1, CD22, CD226, CD24, CD244, CD248, CD27-AS1, CD274, CD28, CD2AP, CD300LB, CD300LG, CD302, CD320, CD34, CD36, CD37, CD38, CD3D, CD3G,
CD40, CD44, CD46, CD46P1, CD47, CD48, CD52, CD53, CD55, CD58, CD59, CD6, CD63, CD63-AS1, CD68, CD69, CD7, CD70, CD72, CD74, CD79A, CD79B, CD80, CD81, CD82,
CD83, CD84, CD86, CD8A, CD9, CD96, CD99, CD99L2, CD99P1, CDADC1, CDAN1, CDC123, CDC14A, CDC14B, CDC16, CDC20, CDC20-DT, CDC20B, CDC23, CDC25A, CDC25B, CDC25C, CDC26, CDC27, CDC34
